heparan sulfate binding
Gallus gallus, Gene Ontology annotations

Binding to heparan sulfate.

Identifier: GO:1904399
Parent terms: is a glycosaminoglycan binding; is a carboxylic acid binding; is a sulfur compound binding
Aspect: molecular function
Evidence codes: IEA electronic annotation

Genes annotated directly (3):
- NRTN (neurturin): enables, IEA
- TNFRSF11B (TNF receptor superfamily member 11b): enables, IEA
- FURIN (furin, paired basic amino acid cleaving enzyme): enables, IEA
